Precursor T cell lymphoblastic leukemia/lymphoblastic lymphoma
Homo sapiens, Enrichr library DisGeNET

Set type: genes associated with a disease
Resource: https://www.disgenet.org

Genes (9):
MME, NOTCH1, NOTCH3, CUX1, PTEN, CXCR4, FGFR1, PTPN11, GDE1
